Interleukin-1 beta (IL1B)
Therapeutic Target Database, successful target

Gene: IL1B
Synonyms: IL1F2; IL-1beta; IL-1 beta; Catabolin
Class: Cytokine: interleukin
Function: Initially discovered as the major endogenous pyrogen, induces prostaglandin synthesis, neutrophil influx and activation, T-cell activation and cytokine production, B-cell activation and antibody production, and fibroblast proliferation and collagen production. Promotes Th17 differentiation of T-cells. Synergizes with IL12/interleukin-12 to induce IFNG synthesis from T-helper 1 (Th1) cells. Potent proinflammatory cytokine.

Drugs by highest clinical status
Approved: Glucosamine (inhibitor); Rilonacept (modulator); Gallium nitrate (inhibitor); Canakinumab
Phase 4: Diacerein (inhibitor)
Phase 3: XOMA 052
Phase 2: LY-2189102; ABT-981 (modulator); AC-201 (inhibitor)
Phase 1: TT-301 (inhibitor); CYT-013-IL1bQb
Discontinued in Phase 1/2: CDP-484 (inhibitor)
Preclinical: Celastrol (suppressor)
Investigative: DVD-Ig (modulator)
